# skin benign neoplasm

Organism: Rattus norvegicus
Source: Alliance of Genome Resources disease annotations
Evidence codes: IEA electronic annotation

A benign proliferation in the skin.

Associated genes (2):
- Hras (HRas proto-oncogene, GTPase): implicated via orthology, IEA based on HRAS (Hsa)
- Hrasl1 (HRas proto-oncogene, GTPase like 1): implicated via orthology, IEA based on HRAS (Hsa)

Further genes annotated to more specific terms (50):
- Anxa1 (annexin A1)
- Ccl20 (C-C motif chemokine ligand 20)
- Cdkn1a (cyclin-dependent kinase inhibitor 1A)
- Cib1 (calcium and integrin binding 1)
- Ctla4 (cytotoxic T-lymphocyte-associated protein 4)
- Ctnnb1 (catenin beta 1)
- Cxcr4 (C-X-C motif chemokine receptor 4)
- Fhit (fragile histidine triad diadenosine triphosphatase)
- Foxp3 (forkhead box P3)
- Ifna12l (interferon alpha 12 like)
- Ifna4 (interferon, alpha 4)
- Ifna4l1 (interferon, alpha 4 like 1)
- Ifna5 (interferon, alpha 5)
- Il10 (interleukin 10)
- Il12b (interleukin 12B)
- Il2 (interleukin 2)
- Il21 (interleukin 21)
- Il4 (interleukin 4)
- Il6 (interleukin 6)
- Il7 (interleukin 7)
- Klrk1 (killer cell lectin like receptor K1)
- LOC120103158 (interferon alpha-12-like)
- LOC120103159 (interferon alpha-12-like)
- LOC120103160 (interferon alpha-12-like)
- LOC120103161 (interferon alpha-12-like)
- LOC120103162 (interferon alpha-1-like)
- Mlh1 (mutL homolog 1)
- Msh2 (mutS homolog 2)
- Myd88 (MYD88, innate immune signal transduction adaptor)
- Naga (alpha-N-acetylgalactosaminidase)
- Ncr1 (natural cytotoxicity triggering receptor 1)
- Pdcd1 (programmed cell death 1)
- Pik3ca (phosphatidylinositol-4,5-bisphosphate 3-kinase, catalytic subunit alpha)
- Ptpn11 (protein tyrosine phosphatase, non-receptor type 11)
- Ptpn6 (protein tyrosine phosphatase, non-receptor type 6)
- Rhoh (ras homolog family member H)
- Serpinf1 (serpin family F member 1)
- Tgfb1 (transforming growth factor, beta 1)
- Tlr2 (toll-like receptor 2)
- Tlr3 (toll-like receptor 3)
- Tlr4 (toll-like receptor 4)
- Tlr7 (toll-like receptor 7)
- Tlr8 (toll-like receptor 8)
- Tlr9 (toll-like receptor 9)
- Tmc6 (transmembrane channel like 6)
- Tmc8 (transmembrane channel-like 8)
- Tmem207 (transmembrane protein 207)
- Tnf (tumor necrosis factor)
- Tnfrsf18 (TNF receptor superfamily member 18)
- Wnt10a (Wnt family member 10A)

Identifier: DOID:3165
Synonyms: benign neoplasm of skin; benign tumor of skin
Parent terms: is a integumentary system benign neoplasm; is a Skin Neoplasms
Child terms with annotated genes: eyelid benign neoplasm (1); epidermal appendage tumor (1); skin hemangioma (1); hair follicle neoplasm (3); sebaceous gland neoplasm (4); seborrheic keratosis (2); Benign Skin Neoplasms, Epithelial (40)
